# PD091847

Organism: Homo sapiens
Source: Probes & Drugs

Targets (4):
- HRH1 (histamine receptor H1): biochemical pActivity 7.59
- SLC6A2 (solute carrier family 6 member 2): biochemical pActivity 6.49; cellular pActivity 6.97
- SLC6A4 (solute carrier family 6 member 4): biochemical pActivity 7.46; cellular pActivity 7.31
- SLC6A3 (solute carrier family 6 member 3): biochemical pActivity 5.78; cellular pActivity 5.48
